Organism: Homo sapiens
Source: ChEA3 tissue library, adipose
Content: genes co-expressed with the factor in samples of this tissue

Co-expressed genes (300):
MTO1, AFG2A, ZNF568, SENP5, CEP97, ZNF562, GDAP2, LCLAT1, LIPG, NAPG, ZNF268, SLC1A6, DENND4A, ATP6V0A2, ZBTB8B, TNRC6B, SNX22, RNF168, ZNF506, SAG, CEP43, AP4S1, MMS22L, GPR157, PLEKHA3,
PDZD8, MGA, RAD54L2, MYO9A, HOOK3, ZBTB8A, NAALADL2, GEMIN6, ZNF891, ZSWIM1, PIAS2, IBA57, NT5DC3, CDKL5, ACSF3, STXBP4, WDR31, RP11-217O12.1, ZNF557, ASB3, TRMT9B, CYP20A1, PDZD7, MEIOC, ZNF26,
HACE1, ZNF121, KAT7, LCOR, LRRC69, GDPGP1, SNX27, EFCAB11, ZNF546, PXMP4, SPECC1, PCDH9, INTS6, TTC39B, CNTLN, KCNMB1, RICTOR, TMEM41A, ZNF483, SFI1, BTBD7P1, ZNF70, KIN, RP11-44M6.3, SRGAP1,
TOR1AIP2, ZBTB20, CNNM2, CHST12, PCDHGA6, ZNF200, HINFP, RPS6KA5, RBM41, SNAPC3, KLHL8, ZNF490, ZBTB25, SLC15A1, RP11-229P13.2, ATXN7, ZNF714, OPA3, KCNJ15, KIR3DX1, METTL2A, ZNF570, TET2, ZNF652, ZNF876P,
KIAA0586, WDR43, SLC41A2, SLC25A45, AAK1, PGBD4, TNFRSF13C, PARD6B, NHLRC2, SCD5, PATJ, LIN7C, PHF14, ZNF527, MIMS1, GCNT3, UGGT1, METTL21A, PPIAL4G, RP11-38O23.4, RPGRIP1L, USP8, TMEM33, SAR1B, ZNF462,
ZNF674, XPNPEP3, NUDT6, MYO15A, GSTO2, LRRC74B, RIC3, ERCC4, NCALD, ZNF286B, MOGAT3, MIR9-1HG, SLC35E2A, CDH7, NPFFR1, IRGQ, TRIM72, ME2, ATF6, MGAT4C, RBBP5, RP11-307A17.2, RP11-10O17.1, WDR36, PCDHA4,
RGS9, SCYL3, AC000367.1, MARVELD3, CARMIL1, ATG10, TTLL5, FANCD2, GPATCH2, SLC52A1, TIMM50, APOOL, PYGO1, ZNF791, STRIP2, SHC4, ICA1L, TBC1D7, TTC7B, DNMT3A, PHIP, TET1, AFMID, MMACHC, CTCFL,
APC, TBC1D32, CACNA1D, SPATA17, SYT12, DR1, KIAA1958, ZNF100, HNRNPA1P54, SMG1P7, NAA25, HTN1, ZNF284, ALG14, SRGAP2B, FBXL20, TRIM59, MS4A10, RFTN2, CFAP251, GAREM1, ZNF333, FAF1, TMEM266, DSTYK,
VRK3, SCRG1, ZNF283, TRIM38, CCR4, SYCP3, CCNB3P1, EML6, ZNF578, RP11-174O3.3, SLITRK5, TMEM192, GPR83, PIGR, SRCIN1, CEP41, ARHGAP28, PCDHGA8, STK31, LRAT, RANBP17, KLRD1, SLC30A7, ABHD18, FAM234B,
SHOX, FEM1A, PIK3C3, ARIH1, FOXP2, RBM23, PPIL6, EYA3, KLHL7, SLC35D1, SCN3B, RP11-354K4.1, SPIB, TEX9, RIPPLY3, VPS33A, FOXK1, PRRG3, PPIP5K2, CTD-2369P2.10, MTPAP, RSRC1, RAD51C, BTBD9, FBXO21,
SLX4IP, SLC60A2, AVL9, LLNLF-187D8.1, GINS4, DCLRE1C, ZNF407, CTD-2521M24.4, EXOSC6, SMAD2, ZNF66, IFT88, BMPR1B, SHPRH, PCDHGA10, NOX4, FBXO48, CPSF2, PRKN, HLA-DQA1, ZYG11A, METTL8, CNR2, MEGF11, KIF6,
SHISA9, SLC4A8, PGAM5, SERAC1, PCSK6, PCDHB9, CD47, GRIN2B, AQR, SUZ12P1, NEK8, PCDHB1, CYP3A5, CYP1A2, FGF23, PXYLP1, PALS2, ZNF543, DDX52, EFCAB3, GPR85, RPS6KA6, UBR1, MORN3, EXPH5

Transcription factor: ZNF426 (zinc finger protein 426)
